Phenotype: increased neural crest cell apoptosis
Species: Mus musculus
Database: Mouse Genome Informatics, Mammalian Phenotype annotations of single-gene genotypes
Description: increased number of any population of neural crest cells undergoing programmed cell death
Identifier: MP:0012744
Synonyms: enhanced NCC apoptosis; enhanced neural crest cell apoptosis; increased NCC apoptosis
Parent terms: is a abnormal neural crest cell apoptosis; is a increased embryonic tissue cell apoptosis
Child terms with annotated genes: increased cranial neural crest cell apoptosis (4); increased vagal neural crest cell apoptosis (1)

Genes whose perturbation gives this phenotype (3):
- Arb2a (ARB2 cotranscriptional regulator A): Arb2a<Tg(Tyr)TpNpin>/Arb2a<Tg(Tyr)TpNpin> PMID:29311329
- Kdm2a (lysine (K)-specific demethylase 2A): Kdm2a<tm1d(KOMP)Mtok>/Kdm2a<tm1d(KOMP)Mtok> PMID:25463925
- Ovol2 (ovo like zinc finger 2): Ovol2<tm1Xdai>/Ovol2<tm1Xdai> PMID:16423343

Further genes annotated to more specific terms (5):
- Efnb2 (ephrin B2)
- Foxi3 (forkhead box I3)
- Nedd4 (neural precursor cell expressed, developmentally down-regulated 4)
- Prtg (protogenin)
- Sox10 (SRY (sex determining region Y)-box 10)
